Organism: Homo sapiens
Source: ChEA3 tissue library, osteoblast
Content: genes co-expressed with the factor in samples of this tissue

Co-expressed genes (300):
RNASEH2CP1, EIF1AY, NLGN4Y, ZFY, USP9Y, TMSB4Y, DDX3Y, HSFY3P, TXLNGY, RP11-667M19.1, RPS4Y1, FAM27E2, RP11-576C2.1, RP11-797H7.1, RP11-402L1.12, MRPL40P1, KDM5D, NAP1L1P2, HSPD1P16, KB-1027C11.4, USP9YP28, RPL23AP21, KRTAP5-10, RP11-19N8.2, POGLUT3,
RP1-37N7.5, AC034198.7, RP3-339A18.3, AC069282.6, XXBAC-B476C20.10, EPPIN-WFDC6, RAB39B, RP11-397J20.1, NPR3, RP11-339F13.2, CSAG4, CR2, NECTIN3, SGCB, MBTPS2, TMED10, RP11-574M7.1, TPTE, KRR1P1, AC009120.8, FAM90A2P, FAM86MP, RAB14, GTF2A1, COX6CP1,
NPM1P36, RP11-1281K21.2, RP11-835E18.4, EPHA5, CTD-2207L17.1, GCSHP1, PTP4A1P4, RP11-751L19.1, LLNLR-285B5.1, RP3-399J4.2, NUDT12, CUZD1, RP11-310H4.6, GLT8D1, PJA2, RPL21P67, CTD-2160D9.1, TMX3, RP11-415D17.1, AC004062.2, COX4I1P2, RP11-673E1.3, SNRPGP12, CTB-164L20.1, CDC42P6,
NDUFB10P2, TPTE2P5, GYPE, OR52T1P, WFDC6, COX6A1P3, AC004158.1, KRT39, SNX25P1, TDO2, FAM3C, GNB4, USP9YP14, AGPS-DT, MS4A3, PAIP1P1, RCAN2, PAFAH1B1, CDH12P2, HSFY2, GMNC, HMGB1P18, RP11-4K3__A.3, CDSN, TBC1D3P5,
PDE8B, RP11-508N22.9, RP5-892G5.2, NAALADL2, OR7M1P, KRAS, UBA5, SPPL2A, ARMCX2, SYT11, ROCK2, RPL7L1P5, RP3-432I18.1, JAM3, FAM8A1, P3H2, FAM90A11, CDC50B, RP4-657E11.10, CLIC2, ENPP4, GMCL2, GALNT1, RP11-591L14.1, RASSF8,
AKAP11, RP11-727A23.1, RP3-395C13.1, DNAJC27, RP11-141C7.2, TEAD1, SLC25A15P1, RP11-266K4.1, ANOS2P, LHFPL6, FAM90A20, THUMPD3, OR2C3, YBX2P1, RP11-180P8.5, NAT16, RP3-454G6.2, IFNAR1, ZMYND12, ZFP37, BMPR2, FXYD1, CDC50A, RP11-678D18.1, ALCAM,
NDUFAB1P1, RSPO2, RP11-492O8.1, FBXL17, PRSS51, SAMD9L, GHR, VN1R83P, OSTCP1, PSMD7P1, UTY, B3GAT2, KCNIP1, ERLEC1, CPEB2, SMIM14, KLHL20, HEATR5A, CTA-292E10.7, RP11-676F20.2, KCTD12, KIFAP3, PRKAR1A, PCDHGA2, HYCC1,
TMEM170B, NKAPL, RP11-114F3.5, COPZ2, IDS, FMR1, RP5-1059H15.1, BP-2171C21.2, PPP3CB, WDR38, RP11-1081M5.3, PPP2R2DP1, MINDY3, DPP8, TBC1D3P1, CAPN9, CPO, ITFG1, TMF1, KLHL9, PCDHGB1, CTD-2218G20.1, ATP11B, TRBV5-8, ZFP62,
KIAA0232, ADAMTS3, TRMT13, HMGN1P30, LATS1, MTCO2P16, AC138517.6, ABCC1, GYPA, ELMOD2, KL, PROSER2, STX2, TMEM167B, RP11-334E6.2, OR7E125P, CROT, TAFA4, RP5-1142J19.2, ZNF449, AC091633.2, CYP4F33P, RP11-684B2.3, ANXA9, IMPACT,
IGFBP1, GTF2IP9, RP11-288G3.4, PALMD, ZDHHC6, XXBAC-B476C20.11, ARL1, TSTD1, GOLIM4, PREPL, OR6M1, SEC63, CASD1, PCDHGA11, PFN1P6, DRC2, VIM2P, TRAM1, NAB1, MINDY2, NAP1L3, RPL23P10, UBTD2, MAN2A1, CPAMD8,
C21orf140, RP11-1084J3.3, CCDC80, XK, TMSB10P1, RP11-140C5.3, TMEM74, RP11-763B22.7, LRRC37BP1, SPATA45, GGTA2P, ATRN, TM9SF3, NAPEPLD, RP11-369J21.13, ALDH1L2, PRRC1, AGFG1, OTUD4, SEC22C, PRKCH, RP11-804F13.2, SYPL1, STXBP6, FBXO11,
ERCC6, CCDC39, COL4A3, KLRF2, HGSNAT, ZDHHC21, PPM1A, SLC9A6, ANKRD18DP, BMI1, GNPDA2, EMC2, PLCE1, OR11H7, CCL27, SLC30A1, SLC4A4, DNAJC10, SLC16A9, UBE2FP3, WIPF2, ZBED2, MTND3P2, MTX3, RP11-110I1.5

Transcription factor: SRY (sex determining region Y)
